# sensitive to caffeine during meiosis II

Organism: Schizosaccharomyces pombe
Source: PomBase single-locus phenotype annotations

A phenotype in which cells show increased sensitivity to caffeine during the second meiotic nuclear division. Cells stop growing (and may die) at a concentration of caffeine that allows wild type cells to grow.

Genes whose perturbation gives this phenotype (1):
- spo6 (Spo4-Spo6 kinase complex regulatory subunit Spo6): spo6delta (deletion, microscopy) PMID:10886372

Identifier: FYPO:0004566
Synonyms: hypersensitive to caffeine during meiosis II; sensitive to caffeine during second meiotic nuclear division
Parent terms: is a increased sensitivity to chemical
